# negative regulation of mitotic chromosome condensation (GO:1905213)

Organism: Homo sapiens
Source: miEAA, GO Annotations indirect mature

microRNAs (58):
hsa-let-7a-2-3p, hsa-let-7a-5p, hsa-let-7b-5p, hsa-let-7c-3p, hsa-let-7c-5p, hsa-let-7e-5p, hsa-let-7f-5p, hsa-let-7g-3p, hsa-miR-100-5p, hsa-miR-101-3p, hsa-miR-103a-3p, hsa-miR-107, hsa-miR-1262, hsa-miR-144-3p, hsa-miR-151a-5p, hsa-miR-16-5p, hsa-miR-186-5p, hsa-miR-193b-3p, hsa-miR-21-5p, hsa-miR-25-3p, hsa-miR-30a-5p, hsa-miR-30b-5p, hsa-miR-3133, hsa-miR-3160-3p, hsa-miR-32-5p,
hsa-miR-363-3p, hsa-miR-3667-5p, hsa-miR-367-3p, hsa-miR-423-3p, hsa-miR-424-5p, hsa-miR-4487, hsa-miR-4511, hsa-miR-4679, hsa-miR-4701-3p, hsa-miR-4793-3p, hsa-miR-493-5p, hsa-miR-500a-3p, hsa-miR-505-5p, hsa-miR-508-5p, hsa-miR-542-3p, hsa-miR-558, hsa-miR-606, hsa-miR-6512-3p, hsa-miR-661, hsa-miR-6720-5p, hsa-miR-6736-5p, hsa-miR-6742-3p, hsa-miR-6776-5p, hsa-miR-6849-3p, hsa-miR-766-3p,
hsa-miR-767-5p, hsa-miR-7703, hsa-miR-8070, hsa-miR-877-3p, hsa-miR-92a-3p, hsa-miR-92b-3p, hsa-miR-99a-5p, hsa-miR-99b-5p
